Organism: Escherichia coli K-12
Source: Gene Ontology annotations
Aspect: molecular function
Evidence codes: IBA biological aspect of ancestor; IDA direct assay; IEA electronic annotation

Genes annotated directly (1):
- gmk: enables, IDA PMID:8390989; IEA; IBA

GO term: GMP kinase activity
Catalysis of the reaction: ATP + GMP = ADP + GDP.
Identifier: GO:0004385
Parent terms: is a nucleoside monophosphate kinase activity
